glycolytic process
Candida parapsilosis CDC317, Gene Ontology annotations

The chemical reactions and pathways resulting in the breakdown of a carbohydrate into pyruvate, with the concomitant production of a small amount of ATP and the reduction of NAD(P) to NAD(P)H. Glycolysis begins with the metabolism of a carbohydrate to generate products that can enter the pathway and ends with the production of pyruvate. Pyruvate may be converted to acetyl-coenzyme A, ethanol, lactate, or other small molecules.

Identifier: GO:0006096
Parent terms: is a pyruvate metabolic process; is a generation of precursor metabolites and energy; is a carbohydrate catabolic process; is a pyridine nucleotide catabolic process; is a ADP catabolic process; is a ATP metabolic process; is a nicotinamide nucleotide metabolic process; part of aerobic respiration
Child terms with annotated genes: glycolytic process through fructose-6-phosphate (2)
Aspect: biological process
Evidence codes: IEA electronic annotation

Genes annotated directly: acts upstream of or within, IEA (4):
CPAR2_207000, CPAR2_212780, GND1, GPM2

Further genes annotated to more specific terms (2):
- TPI1 (triose-phosphate isomerase)
- CDC19 (pyruvate kinase)
